Curated Gene Ontology annotations of one organism
Evidence codes: EXP inferred from experiment; IDA direct assay; ISS sequence or structural similarity

extracellular region (cellular component, GO:0005576)
- P58691 (DELTA-stichotoxin-Hcr4a): located in, ISS
- iq4c7 (PI-stichotoxin-Hcr2j): located in, ISS
- P30831 (Delta-stichotoxin-Hcr1e): located in, EXP PMID:2576625
- iq2c1 (PI-stichotoxin-Hcr2i): located in, ISS
- B2G331 (TauPI-stichotoxin-Hcr2b): located in, IDA PMID:18579526
- P0DL87 (Pi-stichotoxin-Hcr5a): located in, EXP PMID:23547468
- C0HJF4 (TauPI-stichotoxin-Hcr2c): located in, EXP PMID:20208578
- P0C1F8 (DELTA-stichotoxin-Hcr4b): located in, ISS
- P30783 (Delta-stichotoxin-Hcr1b): located in, EXP PMID:2903746
- P30785 (Delta-stichotoxin-Hcr1d): located in, EXP PMID:2907296
- P0DL86 (PI-stichotoxin-Hcr2h): located in, ISS
- C0HJU6 (PI-stichotoxin-Hcr2f): located in, EXP PMID:26404319
- C0HL54 (Pi-stichotoxin-Hcr5d): located in, EXP PMID:29684594
- P30784 (Delta-stichotoxin-Hcr1c): located in, EXP PMID:2907296
- iq1c9 (PI-stichotoxin-Hcr2k): located in, ISS
- C0HJF3 (TauPI-stichotoxin-Hcr2d): located in, EXP PMID:20208578

nematocyst (cellular component, GO:0042151)
- P58691: located in, ISS
- iq4c7: located in, ISS
- iq2c1: located in, ISS
- B2G331: located in, IDA PMID:18579526
- C0HJF4: located in, EXP PMID:20208578
- P0C1F8: located in, ISS
- P0DL86: located in, ISS
- C0HJU6: located in, EXP PMID:26404319
- iq1c9: located in, ISS
- C0HJF3: located in, EXP PMID:20208578

ion channel inhibitor activity (molecular function, GO:0008200)
- B2G331: enables, IDA PMID:18579526

serine-type endopeptidase inhibitor activity (molecular function, GO:0004867)
- B2G331: enables, IDA PMID:18579526

venom-mediated suppression of sensory perception of pain (biological process, GO:0044741)
- B2G331: involved in, IDA in interaction with taxon 10090 PMID:18579526

Organism: Radianthus crispa
